Organism: Homo sapiens
Source: miEAA, GO Annotations indirect mature

microRNAs (302):
hsa-let-7a-2-3p, hsa-let-7a-3p, hsa-let-7a-5p, hsa-let-7b-3p, hsa-let-7b-5p, hsa-let-7c-3p, hsa-let-7e-5p, hsa-let-7f-1-3p, hsa-let-7f-2-3p, hsa-let-7g-3p, hsa-let-7i-5p, hsa-miR-1-3p, hsa-miR-100-5p, hsa-miR-101-3p, hsa-miR-106b-5p, hsa-miR-10a-5p, hsa-miR-1185-1-3p, hsa-miR-1185-2-3p, hsa-miR-122-5p, hsa-miR-1225-3p, hsa-miR-1226-3p, hsa-miR-1229-3p, hsa-miR-1233-3p, hsa-miR-1233-5p, hsa-miR-124-3p,
hsa-miR-124-5p, hsa-miR-1245b-3p, hsa-miR-1247-3p, hsa-miR-1248, hsa-miR-1252-3p, hsa-miR-125b-5p, hsa-miR-127-5p, hsa-miR-1270, hsa-miR-129-5p, hsa-miR-1301-3p, hsa-miR-1323, hsa-miR-133a-5p, hsa-miR-135a-3p, hsa-miR-135a-5p, hsa-miR-135b-5p, hsa-miR-140-3p, hsa-miR-142-3p, hsa-miR-144-3p, hsa-miR-148a-3p, hsa-miR-149-5p, hsa-miR-150-5p, hsa-miR-155-5p, hsa-miR-16-1-3p, hsa-miR-16-5p, hsa-miR-17-5p,
hsa-miR-181a-5p, hsa-miR-181b-5p, hsa-miR-181c-5p, hsa-miR-181d-5p, hsa-miR-182-5p, hsa-miR-183-3p, hsa-miR-185-5p, hsa-miR-186-5p, hsa-miR-188-3p, hsa-miR-190a-3p, hsa-miR-1911-5p, hsa-miR-192-5p, hsa-miR-195-5p, hsa-miR-198, hsa-miR-199a-5p, hsa-miR-19a-3p, hsa-miR-19b-3p, hsa-miR-203a-3p, hsa-miR-2053, hsa-miR-2113, hsa-miR-2117, hsa-miR-214-3p, hsa-miR-215-5p, hsa-miR-216a-5p, hsa-miR-216b-5p,
hsa-miR-218-5p, hsa-miR-219a-2-3p, hsa-miR-219b-3p, hsa-miR-221-3p, hsa-miR-23b-3p, hsa-miR-24-1-5p, hsa-miR-24-2-5p, hsa-miR-24-3p, hsa-miR-2467-3p, hsa-miR-25-3p, hsa-miR-26a-1-3p, hsa-miR-26a-2-3p, hsa-miR-26a-5p, hsa-miR-26b-5p, hsa-miR-27b-3p, hsa-miR-299-3p, hsa-miR-30a-3p, hsa-miR-30a-5p, hsa-miR-30b-3p, hsa-miR-30b-5p, hsa-miR-30c-1-3p, hsa-miR-30c-2-3p, hsa-miR-30c-5p, hsa-miR-30d-3p, hsa-miR-30d-5p,
hsa-miR-30e-3p, hsa-miR-30e-5p, hsa-miR-3119, hsa-miR-3123, hsa-miR-3127-5p, hsa-miR-3133, hsa-miR-3135b, hsa-miR-3148, hsa-miR-3154, hsa-miR-3163, hsa-miR-32-5p, hsa-miR-320e, hsa-miR-329-5p, hsa-miR-335-5p, hsa-miR-34a-3p, hsa-miR-34a-5p, hsa-miR-3611, hsa-miR-3613-3p, hsa-miR-3622a-3p, hsa-miR-3622b-3p, hsa-miR-3622b-5p, hsa-miR-363-3p, hsa-miR-3652, hsa-miR-3662, hsa-miR-3668,
hsa-miR-367-3p, hsa-miR-3678-3p, hsa-miR-371b-3p, hsa-miR-376b-3p, hsa-miR-377-5p, hsa-miR-3919, hsa-miR-3924, hsa-miR-3940-3p, hsa-miR-3942-3p, hsa-miR-3943, hsa-miR-3945, hsa-miR-410-3p, hsa-miR-423-3p, hsa-miR-425-5p, hsa-miR-4265, hsa-miR-4272, hsa-miR-4277, hsa-miR-4282, hsa-miR-4296, hsa-miR-4297, hsa-miR-4306, hsa-miR-4311, hsa-miR-4322, hsa-miR-4428, hsa-miR-4430,
hsa-miR-4434, hsa-miR-4446-3p, hsa-miR-4452, hsa-miR-4467, hsa-miR-4469, hsa-miR-4470, hsa-miR-4490, hsa-miR-4491, hsa-miR-4492, hsa-miR-4498, hsa-miR-4516, hsa-miR-4531, hsa-miR-4536-3p, hsa-miR-4536-5p, hsa-miR-4641, hsa-miR-4644, hsa-miR-4648, hsa-miR-4654, hsa-miR-4657, hsa-miR-4663, hsa-miR-4668-5p, hsa-miR-4677-3p, hsa-miR-4679, hsa-miR-4691-5p, hsa-miR-4703-3p,
hsa-miR-4716-5p, hsa-miR-4721, hsa-miR-4728-3p, hsa-miR-4753-3p, hsa-miR-4756-3p, hsa-miR-4761-3p, hsa-miR-4769-5p, hsa-miR-4778-3p, hsa-miR-4778-5p, hsa-miR-4779, hsa-miR-4789-5p, hsa-miR-4797-5p, hsa-miR-484, hsa-miR-485-5p, hsa-miR-493-3p, hsa-miR-494-3p, hsa-miR-497-5p, hsa-miR-5001-5p, hsa-miR-5003-5p, hsa-miR-5007-3p, hsa-miR-501-5p, hsa-miR-5010-3p, hsa-miR-5011-5p, hsa-miR-504-3p, hsa-miR-5094,
hsa-miR-5100, hsa-miR-517a-3p, hsa-miR-517b-3p, hsa-miR-517c-3p, hsa-miR-520d-5p, hsa-miR-524-5p, hsa-miR-532-3p, hsa-miR-539-5p, hsa-miR-542-3p, hsa-miR-548ae-3p, hsa-miR-548aj-3p, hsa-miR-548aj-5p, hsa-miR-548aq-3p, hsa-miR-548av-3p, hsa-miR-548az-5p, hsa-miR-548c-3p, hsa-miR-548e-5p, hsa-miR-548f-5p, hsa-miR-548g-3p, hsa-miR-548g-5p, hsa-miR-548n, hsa-miR-548o-3p, hsa-miR-548t-5p, hsa-miR-548u, hsa-miR-548x-3p,
hsa-miR-548x-5p, hsa-miR-551b-5p, hsa-miR-552-3p, hsa-miR-554, hsa-miR-5581-5p, hsa-miR-5584-5p, hsa-miR-5681b, hsa-miR-5683, hsa-miR-5689, hsa-miR-5692a, hsa-miR-5703, hsa-miR-577, hsa-miR-578, hsa-miR-584-3p, hsa-miR-597-3p, hsa-miR-6077, hsa-miR-6086, hsa-miR-615-3p, hsa-miR-620, hsa-miR-636, hsa-miR-642a-3p, hsa-miR-642b-3p, hsa-miR-646, hsa-miR-6505-3p, hsa-miR-6507-3p,
hsa-miR-6511a-3p, hsa-miR-6511b-3p, hsa-miR-655-5p, hsa-miR-6730-3p, hsa-miR-6731-5p, hsa-miR-6732-3p, hsa-miR-6749-3p, hsa-miR-6750-5p, hsa-miR-6759-5p, hsa-miR-6765-3p, hsa-miR-6770-3p, hsa-miR-6770-5p, hsa-miR-6778-5p, hsa-miR-6784-3p, hsa-miR-6788-5p, hsa-miR-6792-3p, hsa-miR-6792-5p, hsa-miR-6796-5p, hsa-miR-6809-3p, hsa-miR-6822-5p, hsa-miR-6823-5p, hsa-miR-6835-3p, hsa-miR-6847-3p, hsa-miR-6862-3p, hsa-miR-6875-3p,
hsa-miR-6878-5p, hsa-miR-6880-5p, hsa-miR-6884-5p, hsa-miR-6890-3p, hsa-miR-7-5p, hsa-miR-708-5p, hsa-miR-7159-3p, hsa-miR-7160-5p, hsa-miR-7161-5p, hsa-miR-7162-3p, hsa-miR-762, hsa-miR-765, hsa-miR-766-3p, hsa-miR-766-5p, hsa-miR-7850-5p, hsa-miR-8077, hsa-miR-8085, hsa-miR-888-3p, hsa-miR-9-5p, hsa-miR-92a-3p, hsa-miR-92b-3p, hsa-miR-93-5p, hsa-miR-935, hsa-miR-936, hsa-miR-942-3p,
hsa-miR-9500, hsa-miR-98-3p

microRNA set: positive regulation of attachment of mitotic spindle microtubules to kinetochore (GO:1902425)
